Kinase: ABL2 (ABL proto-oncogene 2, non-receptor tyrosine kinase)
Organism: Homo sapiens
Source: KEA3, prePPI library
Content: binding partners predicted by PrePPI

Interacting proteins (816):
HDAC6 MYO7B MAP4K1 IFNL1 CSNK1D CLK3 PDPK2P ATXN1 RUSC2 PSMD1 NEK7 ROCK2 TSC1 DOCK7 PRKG1 RPS6KA5 NUAK1 CSNK1G1 MAP4K4 CDK11A PRKD2 SLK ERN2 STAT5A LRRK1
CDC42BPB PRKCA P4HA2 ASAP2 STK24 RYK DIPK1B EPHA10 KIT SIK3 SH3BP4 SH3GLB2 VDR PRKD1 TAP2 EPHA7 PPP2CA AURKC CCNE1 MAP4K3 AHI1 KSR1 NOTCH1 EGF ATM
SUMO2 SRC TRIB3 ITK LIMK2 CAMK2G PDGFRA LOXL4 NCKIPSD UHRF2 ARHGAP27 MIF PRKD3 CSNK2A3 ABL1 RIMBP3 NEBL MARK3 SH3RF1 TRIB1 CREBBP CLCF1 NEK2 GUCY2D DNM1
CCNB1 AAK1 STK38 STK32C FCHSD1 CD44 MAP3K3 PSTPIP1 HDAC4 ABI1 NEK4 HRAS GRB2 DLG1 EPS8L3 SCARB1 CDK16 STAT1 EZR CAMKK1 FGR LAMC2 SF1 EPHA3 GRAP
IGF1R EPHA5 NEK1 GFI1 SH3KBP1 SYK RUSC1 CDK15 LRRK2 STAC3 ZCCHC14 MAPKAPK5 EPHA1 JAK3 OXA1L DSTYK NOD2 IL6ST DLG5 CASK DAPK2 PLG VEGFA TBCK IL20
SIRT1 SMAD2 ABI3 PSME3 DYRK4 SOCS1 RELA MARK1 SIK2 SMARCA4 RPS6KL1 FAF1 PIM1 PIM2 CAMK1 SFN IRAK1 CDK7 CDK9 IRAK3 CDKN1A SASH1 YBX3 ARHGEF38 PML
MARK2 EDN2 FGF23 PAK3 HIPK1 PEAK1 BCL2 BUB1 YES1 EPHB1 KITLG ITGA4 CTRB2 SRPK1 CXCL8 DOCK3 CD3E ANKK1 ZEB2 CNKSR3 GRK4 CNR1 MERTK PLK3 PRKAA1
RB1 TDRD5 OSM DDX3X LMTK2 ACVR2A SGSM3 PHKG1 IL6R PIK3R1 BTK F2R NMT2 CSNK2A1 PLK2 PDGFRB PTPN11 WNK1 SORBS2 PRKCI EPHA4 BRD4 CCND3 POT1 KSR2
PRKY FES MUSK HERPUD1 NEK10 PINK1 AGTR2 SIVA1 HDAC9 UBQLN1 PKMYT1 TSSK4 PALS1 CD74 PTK2 EPHA6 EPHB2 MAP3K4 VAV2 ICAM1 FMNL2 DRD5 CDK11B STK25 MAP3K19
SH3RF3 FLT4 ZYX PKM CDC42BPG ITGA5 PRP4K STAM RIMBP2 TNF DBNL MAP2K3 SLA SOCS4 GRK1 VCL SPACA3 NEK9 GLA CHUK TXK PTK2B BMPR2 HSPA5 MED28
LIMK1 HDAC1 STK3 TEK NEK5 OXSR1 PECAM1 UHMK1 PTPN23 PRMT2 TLR4 FGFR1 MATK PRKACB NRBP1 LATS2 CAMK2D KDR CAT SRPK2 CCNA1 CAV3 MAST1 DMPK CD6
IL12A CSK GRAPL SRMS PAK1 GH1 SQSTM1 FLNA FKBP6 GDNF CDK10 NPHP1 ACVR1C PAK6 SH3TC1 PSMA7 SCYL3 MAP3K7 CAMK4 MPIG6B CPEB2 MAPKAPK2 BRSK2 MPP7 RIOK3
AKT2 SH3PXD2A PRSS2 GPX1 RPS6KA2 SHANK3 MKNK1 FYB1 GUCY2C ROS1 CUL3 PPP2R1A NUB1 RPS6KC1 DOCK5 SCYL2 MAP2K1 DYRK1B CYP27B1 AKT3 MYC TSSK1B TRIM28 FGFR3 SMAD7
ERBB4 UBR2 SH2B2 PTK7 CDK18 ULK4 PDGFD PDGFB PRKCZ EP300 BAG6 CBL UBQLN2 SNCA EPHB4 GRK6 ILK PXK NFKB1 KRAS NEK3 CLK1 CCND1 NPR1 TAOK3
CDK4 PRKX JUN CSNK1A1 NTRK2 PRKCB TNK2 ABI2 VRK3 ENAH FGF7 CIT SPTAN1 TGM2 WNK2 OIP5 MIA2 CUL1 STUB1 CSF2 CRKL ADNP NCK1 CTNNB1 PLCG1
MASTL GZMH ULK2 STK33 PRKCD SERTAD1 YWHAG PIK3R3 MAP3K5 FYN IL22 CSNK1G2 COL20A1 SAMSN1 DCN PTPRS MAP2K5 MAST3 HSPA8 HCLS1 JMJD6 AMPH MARK4 BRAF STK35
ROCK1 SCYL1 PKN1 ROR1 SH2D5 HCK STK17B FLRT2 STAC SNX6 RAPGEF1 INSRR MAP3K14 MAP6D1 FGFR4 STYK1 FLT1 HIPK3 LYN SH3D19 PRKCH MAP3K13 MSN FUT8 UBC
TNKS SORBS3 CD84 CD2AP IGF1 PRKACG SBK1 TNK1 GHR DDR1 BAG3 RET GZMB COL12A1 MAP3K2 RIPK2 GRB10 PRKACA IKBKE ITSN2 PRKAB1 PSKH1 PPFIA1 UBTD2 STK32B
ITGB2 MAP3K21 IL1B PLCG2 MTOR RIMBP3B STK40 STKLD1 TLK1 YWHAZ CAMK1D SUMO1 PLK1 SFPQ TYK2 ASPH NRBP2 BAG5 MYO1E UBR1 CDC27 NCK2 CPSF6 TP53BP2 ERRFI1
IL31RA MAPK3 VAV1 CMA1 EPHB6 MYH9 MAP3K12 TRAF6 MET MLKL PLS3 PAK2 SGK3 ANGPT4 PTPRF WNK3 BCAR1 MYLK4 MAPK8IP2 TNIK SPRED2 INS CCND2 IL22RA2 FTMT
RBL1 LCK PAK5 MOS PKN3 PSMD4 CDKL5 RPS6KA4 INPPL1 VCP LMTK1 DIPK2B MAPK14 RAD23B FGF10 FGFR2 TSSK2 BAIAP2L2 CCL11 MINK1 POR ITCH RIPK1 STAT3 MOK
INSR PSKH2 MAST2 HTR2B DOK1 TGFBR2 GSK3B SORBS1 UBD PXN CDK14 BLK CDK8 MNMIP1 TGFB1 KDM6B IRS1 SOCS3 CD81 PDGFA DYRK1A AXL CAMKV SH2D6 PIM3
TPST2 LTK RELN PRKCQ CDK20 ALK MAP4K5 COXFA4L3 PDPK1 CCNT1 KALRN F2 ADIPOQ CEBPB EDN1 SPTBN1 FRS2 DIPK2A STK11 CDK6 MAP3K11 NEK11 TEX14 FAF2 SH3YL1
YWHAQ BCR APOE BAIAP2 AGT RAPH1 CDKL3 DAPK3 HSPA4 HSP90AB1 PKDCC SETD2 HIPK4 CAMK2A AURKA HIPK2 RPS6KA3 RAF1 JAK1 DCLK2 EPHA2 TPD52L1 MAP3K10 CAV1 CASS4
DCLK1 EPHA8 ERBB2 IL6 RPS6KA6 FN1 THBS4 AKT1 PRAG1 EPO SMAD3 RCAN1 SMAD4 AGTR1 MXRA5 CCNE2 SHE MAK AR TEC EGFR MAPK1 EEF2K TTBK1 EFS
SIK1 MAPK8 PRMT5 SH3GL1 CDKL2 SGK1 DDR2 CDC37 ADRB2 SH3PXD2B NTRK3 APP UBL4A LYZL1 SHC1 CLK2 LIF GRAP2 MIA3 ASAP1 CRK TIE1 POMK CEP350 BRCA1
CDK17 MAP3K8 IRAK4 MAP2K7 APC PTPRD PRKAR2A VAV3 CD4 BDKRB2 PTPN18 TRIP10 STAC2 MAST4 CDK5 MYLK CBLL1 ANKS1A GCH1 CDK13 CDK1 SOCS5 NTRK1 ZAP70 NAA15
TAF1 CDK12 CAD IL12RB1 CDKL1 PRKG2 EIF2AK2 MAP2K2 MAP2K4 ERN1 CCNG1 IRS2 ARG2 IL5 CAMKK2 PSMD2 CDH5 ENG TAOK2 PHKG2 CAMK2B YWHAB CSF1R DCBLD2 STK38L
PAK4 ERBB3 CLK4 JAK2 ITSN1 NLK DAPK1 STK26 MYLK2 ABL2 NOSIP RPS6KB1 YWHAE CSNK1E CD80 RIPK3 ACVR1B AMHR2 ACTN1 RASA1 GAB3 TP73 NEDD4L SBK3 LMTK3
TYRO3 MAPK4 AXIN1 MAP3K20 ARRB2 PTK6 MAP3K1 TLK2 SH3RF2 PRLR NUAK2 EPHB3 CD2 MAPK6 TP53 GRK5 PDIK1L MYOD1 GOLGA4 MAPK15 NPM1 NMT1 MAPK8IP1 PIK3CA ATP7A
ACVR1 DOCK4 TPST1 SOS1 PRKAR1B VTN CHEK1 DOCK1 ITGB3 FBXO38 BMX NEDD9 PRKCE IL12RB2 HIF1A CNR2 STK4 FCER2 ARAF RNF111 RIN1 SBK2 TNFRSF14 BUB1B CCK
SRGAP1 MAP3K9 TGFBR1 FRK TRIO ECSIT IL11 EIF2AK3 VCAM1 SGK2 CDC42BPA GAB2 USP8 NF2 CTTN PRKDC GRK2 ACVR2B TTBK2 KAT2B FER NCOA3 LATS1 MAP4K2 DOCK2
CSNK2A2 SH3GL2 DYRK3 IFNG EPS8L2 STK36 FXN MAPK7 BMP2K IRAK2 FCHSD2 ROR2 TESK2 MDM2 NEDD4 CDK2
